Organism: Homo sapiens
Source: Enrichr library lncHUB lncRNA Co-Expression
Set type: genes whose expression correlates most with the named gene across public RNA-seq samples
Resource: https://amp.pharm.mssm.edu/lnchub/

Genes (100):
CHD9 GOLGA8Q TBCK TMED8 TNRC6B ZNF429 GRAP2 CCDC200 CYFIP2 ZNF506 APBB1IP PGBD4 ZNF493 C20orf203 LRRC37B CARF CELF2 ANKRD44 MBD5 PIKFYVE PIK3C3 TSSK4 CCR9 ARPP21 RNASEH2B
HMBOX1 CARD8 TFDP2 CNTRL ZNF154 ARHGEF6 TTBK2 OR2G3 TRAT1 ZNF660 KLHDC1 MAPRE2 ZBTB20 RCSD1 CENPC TBC1D5 TBC1D19 LYRM7 KRABD2 ZNF491 C11orf65 AK9 ZNF439 CERKL AFG1L
MCPH1 SEPTIN6 SATB1 ARL5C WDPCP RAB37 VPS13C ZMYM6 B4GALT6 DNAJC27 PPP1R3E MSI2 SCAI KPNA5 HELQ SPDYE8 PTCD2 CD38 FAM228B SEC31B PDE7A SPDYE9 ZNF546 ZNF708 ZNF141
TAS2R10 IKZF1 FAM186B ZNF671 CBFA2T3 SENP7 HERC1 ANKAR TTC24 SSBP2 GOLGA8N ZNF280D MTMR10 ZNF445 ZNF573 MPHOSPH9 TCEANC2 TESPA1 NLRC3 ABHD18 TMIGD2 ITGA4 ZC3H6 ARRDC5 CDADC1

Gene list: RPL34-AS1
